Compound: PD226737
Species: Homo sapiens
Database: Probes & Drugs

Targets (13):
- POS-1: biochemical pActivity 4.61
- TGR: biochemical pActivity 4.3
- MEN1 (menin 1): biochemical pActivity 4.55
- HPGD (15-hydroxyprostaglandin dehydrogenase): biochemical pActivity 4.5
- POLB (DNA polymerase beta): biochemical pActivity 4.45
- RORC (RAR related orphan receptor C): biochemical pActivity 4.85
- KMT2A (lysine methyltransferase 2A): biochemical pActivity 4.55
- MEX-5: biochemical pActivity 5.47
- CRHBP (corticotropin releasing hormone binding protein): biochemical pActivity 5.08
- ALDH1A1 (aldehyde dehydrogenase 1 family member A1): biochemical pActivity 4.5
- CRHR2 (corticotropin releasing hormone receptor 2): biochemical pActivity 5.08
- FFP: biochemical pActivity 4.1
- KDM4E (lysine demethylase 4E): biochemical pActivity 4.6
